# mitotic domain

Organism: Drosophila melanogaster
Source: FlyBase phenotype annotations (phenotypic class, or the anatomical structure affected)

A portion of developing embryonic tissue defined by the simultaneous mitotic division of all of its component cells.

Genes whose perturbation gives this phenotype (3):
- Pp4-19C (Protein phosphatase 19C): Pp4-19C<cmm> (maternal effect) PMID:9570751
- MED31 (Mediator complex subunit 31): MED31<1> (non-rescuable maternal effect) PMID:18083158
- glu (gluon): glu<k08819>

Further genes annotated to more specific terms (70):
- 14-3-3epsilon (14-3-3epsilon)
- 5-HT2A (5-hydroxytryptamine (serotonin) receptor 2A)
- Abl (Abl tyrosine kinase)
- abo (abnormal oocyte)
- Antp (Antennapedia)
- bcd (bicoid)
- CycB (Cyclin B)
- CycE (Cyclin E)
- dpp (decapentaplegic)
- Drp1 (Dynamin related protein 1)
- dup (double parked)
- ea (easter)
- ecd (ecdysoneless)
- EcR (Ecdysone receptor)
- Egfr (Epidermal growth factor receptor)
- eve (even skipped)
- Fmr1 (Fragile X messenger ribonucleoprotein 1)
- fog (folded gastrulation)
- ftz (fushi tarazu)
- Galphai (G protein alpha subunit i)
- grp (grapes)
- hb (hunchback)
- hry (hairy)
- if (inflated)
- InR (Insulin-like receptor)
- insc (inscuteable)
- kni (knirps)
- Kr (Kruppel)
- L (Lobe)
- l(2)gl (lethal (2) giant larvae)
- mei-41 (meiotic 41)
- mew (multiple edematous wings)
- mus304 (mutagen-sensitive 304)
- mys (myospheroid)
- N (Notch)
- nanos (nanos)
- Nmt (N-myristoyl transferase)
- pav (pavarotti)
- pb (proboscipedia)
- peb (pebbled)
- pins (partner of inscuteable)
- Pu (Punch)
- raw (raw)
- Rho1 (Rho1)
- run (runt)
- sax (saxophone)
- scb (scab)
- sced (scrambled)
- scw (screw)
- shot (short stop)
- sog (short gastrulation)
- SoxN (SoxNeuro)
- sqh (spaghetti squash)
- Src64B (Src oncogene at 64B)
- srp (serpent)
- srw (shrew)
- stg (string)
- stmA (stambha A)
- swa (swallow)
- tkv (thickveins)
- Tl (Toll)
- tld (tolloid)
- tral (trailer hitch)
- trbl (tribbles)
- tsg (twisted gastrulation)
- ttk (tramtrack)
- tup (tailup)
- ush (u-shaped)
- zen (zerknullt)
- zip (zipper)

Identifier: FBbt:00000059
Synonyms: replicative domain
Parent terms: is a developing embryonic structure; is a portion of tissue
Child terms with annotated genes: mitotic domain 1 (67); mitotic domain 2 (2); mitotic domain 3 (2); mitotic domain 5 (2); mitotic domain 6 (1); mitotic domain 9 (3); mitotic domain 10 (1)
